Structure: head
Species: Caenorhabditis elegans
Database: WormBase anatomy annotations
Description: anterior-most body region containing the pharynx.
Identifier: WBbt:0005739
Parent terms: is a body region
Child terms with annotated genes: head ganglion (9203); nerve ring (919); head neuron (8982); head muscle (405)
Further genes annotated only to more specific terms: 9983

Genes expressed here (147):
- acs-3 (Long-chain-fatty-acid--CoA ligase): partial, WBPaper00037667
- aip-1 (AN1-type domain-containing protein): WBPaper00004641
- apl-1 (Amyloid-beta-like protein): partial, WBPaper00031506
- arf-1 (ADP-ribosylation factor 1-like 2): WBPaper00066679
- arg-1 (Delta-like protein): partial, WBPaper00034675
- asps-1 (TUG ubiquitin-like domain-containing protein): WBPaper00038444
- avr-14 (Ig-like domain-containing protein;Neurotransmitter-gated ion-channel ligand-binding domain-containing protein): WBPaper00003748
- azyx-1 (Alternative N-terminal open reading frame of ZYX-1): WBPaper00066009
- bcl-11 (C2H2-type domain-containing protein): partial, WBPaper00042262
- bus-12 (uncharacterized protein): uncertain, WBPaper00037686
- C17E4.2 (Cilia- and flagella-associated protein 157): partial, WBPaper00042170
- C33A11.2 (Aa_trans domain-containing protein): partial, WBPaper00044287
- cdh-3 (Cadherin-3): WBPaper00057287
- cdh-4 (Cadherin-4): WBPaper00057287
- ced-11 (Protein ced-11): partial, WBPaper00052844
- ceh-14 (LIM/homeobox protein ceh-14): WBPaper00042307
- ceh-34 (Homeobox protein ceh-34): partial, WBPaper00033137
- ceh-37 (Homeobox domain-containing protein;Homeobox protein ceh-37): WBPaper00006146
- ceh-6 (Homeobox protein ceh-6): WBPaper00004617
- ceh-63 (Homeobox protein ceh-63): partial, WBPaper00040555
- ceh-81 (Homeobox domain-containing protein): partial, WBPaper00046864
- chd-3 (Chromodomain-helicase-DNA-binding protein 3 homolog): WBPaper00004491 | partial, WBPaper00037765
- chhy-1 (Chondroitin hydrolase): WBPaper00036418
- clh-1 (CBS domain-containing protein): WBPaper00003816
- clhm-1 (Calcium homeostasis modulator protein): WBPaper00043972
- coel-1 (Tubulin-specific chaperone cofactor E-like protein): partial, WBPaper00044287
- csb-1 (DNA repair and recombination protein RAD54-like): partial, WBPaper00005346
- daf-1 (Cell surface receptor daf-1): WBPaper00004282
- daf-16 (Forkhead box protein O): WBPaper00045283
- daf-28 (uncharacterized protein): WBPaper00005807
- dcap-1 (mRNA-decapping enzyme 1): WBPaper00040559
- ddo-1 (D-aspartate oxidase 1;FAD dependent oxidoreductase domain-containing protein): uncertain, WBPaper00040844
- ddo-3 (D-aspartate oxidase 3): WBPaper00055548 | partial, WBPaper00006525 | uncertain, WBPaper00040844
- dhp-1 (Dihydropyrimidinase 1): WBPaper00004552
- die-1 (C2H2-type domain-containing protein): partial, WBPaper00029055
- dlc-1 (Dynein light chain 1, cytoplasmic): WBPaper00044144; WBPaper00058717
- dsl-2 (Delta-like protein): partial, WBPaper00034675
- dyb-1 (Dystrobrevin-1): WBPaper00004614
- dyc-1 (Dystrophin-like protein 1): WBPaper00004383
- egl-13 (HMG box domain-containing protein;Transcription factor egl-13): partial, WBPaper00042395
- egl-17 (uncharacterized protein): WBPaper00003045
- egl-18 (Putative transcription factor egl-18): WBPaper00004833
- elt-6 (Transcription factor elt-6): WBPaper00004833
- emb-9 (Collagen alpha-1(IV) chain): WBPaper00059568
- enu-3.1 (ENhancer of Uncoordination): partial, WBPaper00038105
- ets-5 (ETS domain-containing protein;ETS domain-containing transcription factor ets-5): uncertain, WBPaper00040214
- exc-7 (RRM domain-containing protein): WBPaper00058767
- F09G2.2 (Protein CNPPD1): WBPaper00044287
- F13D12.3 (Prion-like-(Q/N-rich)-domain-bearing protein): partial, WBPaper00027104
- F44A2.3 (Lipid-binding serum glycoprotein C-terminal domain-containing protein): partial, WBPaper00030985
- F59B2.12 (uncharacterized protein): partial, WBPaper00002319
- fkh-7 (Fork-head domain-containing protein): partial, WBPaper00042262
- fmo-2 (Flavin-containing monooxygenase): WBPaper00061405
- fox-1 (Sex determination protein fox-1): WBPaper00003390
- fust-1 (RNA-binding protein FUS): WBPaper00049590 | partial, WBPaper00006525
- gcy-17 (Receptor-type guanylate cyclase gcy-17): WBPaper00035424
- gcy-31 (Soluble guanylate cyclase gcy-31;guanylate cyclase): partial, WBPaper00033008
- gfrp-1 (GTP cyclohydrolase 1 feedback regulatory protein): partial, WBPaper00044605
- glb-13 (Globin-related protein glb-13): WBPaper00042147
- glit-1 (Neuroligin-like protein glit-1): partial, WBPaper00053621
- gpa-1 (Guanine nucleotide-binding protein alpha-1 subunit): partial, WBPaper00003453
- gst-10 (Glutathione S-transferase P 10;glutathione transferase): partial, WBPaper00026811
- ham-2 (Zinc finger protein ham-2): WBPaper00003422
- hic-1 (Lens fiber membrane intrinsic protein): WBPaper00055660
- hsp-90 (Heat shock protein 90): WBPaper00006057
- hyl-2 (Ceramide synthase hyl-2): partial, WBPaper00033113
- ifp-1 (Intermediate filament protein ifp-1): WBPaper00053796
- kcc-3 (Amino acid permease;Potassium/chloride cotransporter 3): WBPaper00035082
- klp-12 (Kinesin-like protein klp-12): WBPaper00003975; WBPaper00053617
- klp-16 (Kinesin motor domain-containing protein): partial, WBPaper00003965
- klp-20 (Kinesin-like protein klp-20): WBPaper00053617 | partial, WBPaper00006525
- lea-1 (Plant Late Embryo Abundant (LEA) related): WBPaper00062379
- let-23 (Receptor tyrosine-protein kinase let-23;receptor protein-tyrosine kinase): WBPaper00060988
- let-418 (Protein let-418): WBPaper00004491 | partial, WBPaper00037765
- lin-10 (Protein lin-10): partial, WBPaper00060988
- lin-11 (Protein lin-11): WBPaper00050810
- lin-12 (lin-12/Notch intracellular domain): partial, WBPaper00041920
- lin-2 (Protein lin-2): partial, WBPaper00060988
- lin-29 (C2H2-type domain-containing protein;Zinc finger transcription factor lin-29): WBPaper00059516
- lin-35 (Retinoblastoma-like protein homolog lin-35): partial, WBPaper00003329
- lin-53 (putative histone-binding protein lin-53): partial, WBPaper00003329
- lin-7 (Protein lin-7 homolog): partial, WBPaper00060988
- lips-7 (LIPaSe related;Triacylglycerol lipase): WBPaper00046138
- lir-1 (BED-type domain-containing protein;LIn-26 Related): WBPaper00003532
- lmd-3 (LysM domain-containing protein;Oxidation resistance protein 1): WBPaper00044238 | partial, WBPaper00006525
- lon-1 (Protein lon-1;SCP domain-containing protein): WBPaper00005325
- lron-7 (LRRCT domain-containing protein): partial, WBPaper00040470
- lsy-27 (Zinc finger protein lsy-27): partial, WBPaper00029055
- mag-1 (Protein mago nashi homolog): WBPaper00003933
- magu-2 (MAGUK p55 subfamily member 5): WBPaper00059621
- mep-1 (MOG interacting and ectopic P-granules protein 1): WBPaper00005338; WBPaper00041419
- mig-17 (Metalloprotease mig-17): WBPaper00059568
- mls-2 (Homeobox protein mls-2): WBPaper00062471 | partial, WBPaper00062471
- mocs-1 (Molybdenum cofactor sulfurase): WBPaper00053424
- nas-2 (Zinc metalloproteinase nas-2): partial, WBPaper00035910
- nas-7 (Zinc metalloproteinase nas-7): WBPaper00006254
- ngat-1 (Beta-1,4-N-acetylgalactosaminyltransferase): partial, WBPaper00052947
- nhr-14 (Nuclear hormone receptor family member nhr-14): WBPaper00057347
- nhr-66 (Nuclear hormone receptor family member nhr-66): uncertain, WBPaper00042262
- nhr-80 (Nuclear hormone receptor family member nhr-80): WBPaper00003754
- nlg-1 (Carboxylesterase type B domain-containing protein;Neuroligin-1): WBPaper00038444
- nlp-22 (Neuropeptide-Like Protein): WBPaper00044546
- nlp-36 (Neuropeptide-like peptide 36): partial, WBPaper00037695
- noca-2 (EF-hand domain-containing protein): WBPaper00064679
- nuc-1 (Deoxyribonuclease-2): WBPaper00035271 | partial, WBPaper00035271
- pals-20 (Protein containing ALS2cr12 (ALS2CR12) signature): uncertain, WBPaper00065984
- pash-1 (DRBM domain-containing protein): partial, WBPaper00044287
- pcbd-1 (Putative pterin-4-alpha-carbinolamine dehydratase): partial, WBPaper00044605
- pck-1 (Phosphoenolpyruvate carboxykinase): WBPaper00059520
- pdi-6 (Protein disulfide-isomerase A6 homolog): WBPaper00064142 | partial, WBPaper00006525
- pha-4 (Defective pharyngeal development protein 4): partial, WBPaper00003068
- pinn-4 (Peptidyl-prolyl cis-trans isomerase): WBPaper00038444
- prkl-1 (LIM zinc-binding domain-containing protein): partial, WBPaper00006525; WBPaper00044287
- prps-1 (ribose-phosphate diphosphokinase): WBPaper00056826
- ptp-5.1 (Tyrosine-protein phosphatase domain-containing protein): partial, WBPaper00033469
- pud-3 (Up-regulated in Daf-2 domain-containing protein): partial, WBPaper00042533
- qdpr-1 (Dihydropteridine reductase): WBPaper00044605
- rad-23 (UV excision repair protein RAD23): WBPaper00048699
- ric-19 (Resistance to inhibitors of cholinesterase protein 19): WBPaper00004371
- sbp-1 (Processed sterol regulatory element binding protein sbp-1): WBPaper00060800
- sdf-9 (Protein sdf-9): partial, WBPaper00006015
- sel-2 (Putative neurobeachin homolog): partial, WBPaper00028987
- sem-4 (Spalt-like protein sem-4): partial, WBPaper00004300
- sepa-1 (Protein sepa-1): partial, WBPaper00032509
- sir-2.3 (NAD-dependent protein deacylase sir-2.3): partial, WBPaper00042106
- sli-1 (E3 ubiquitin-protein ligase CBL): WBPaper00041856
- soc-1 (Multisubstrate adapter protein soc-1): partial, WBPaper00004943
- sod-2 (Superoxide dismutase): WBPaper00031688
- sod-3 (Superoxide dismutase): WBPaper00031688; WBPaper00049424
- spl-1 (Sphingosine-1-phosphate lyase): partial, WBPaper00005941
- sptl-1 (Serine palmitoyltransferase 1): partial, WBPaper00056822
- sqst-1 (ZZ-type domain-containing protein): WBPaper00054926
- tat-3 (Phospholipid-transporting ATPase): partial, WBPaper00032240
- tat-6 (Phospholipid-transporting ATPase): WBPaper00062065
- tbc-7 (Rab-GAP TBC domain-containing protein;TLDc domain-containing protein): WBPaper00058945
- tns-1 (Tensin homolog): partial, WBPaper00056803
- try-5 (Trypsin-like protease try-5): partial, WBPaper00040451
- ttr-33 (Transthyretin-like protein 33): partial, WBPaper00053620
- umps-1 (Orotidine 5'-phosphate decarboxylase): partial, WBPaper00035924
- unc-129 (BMP-like protein unc-129): partial, WBPaper00003139; WBPaper00006525
- unc-130 (Forkhead box protein unc-130): WBPaper00004380
- unc-6 (Netrin unc-6): partial, WBPaper00006525; WBPaper00056066
- vab-15 (Homeobox protein vab-15): partial, WBPaper00004685
- wdr-46 (WD repeat-containing protein 46): partial, WBPaper00040627
- wee-1.3 (Membrane-associated tyrosine- and threonine-specific cdc2-inhibitory kinase wee-1.3): WBPaper00045850
- zmp-2 (Matrix metalloproteinase-B): WBPaper00056095
- zyx-1 (Zyxin): WBPaper00066009

Genes expressed here: WBPaper00003859 (4):
- cah-3 (Putative carbonic anhydrase 3)
- sma-6 (Serine/threonine-protein kinase receptor sma-6)
- F42A8.1 (uncharacterized protein)
- gcy-28 (Receptor-type guanylate cyclase gcy-28)

Genes expressed here: WBPaper00041419 (65):
daf-12, K12H6.12, C29A12.1, ceh-38, nhr-67, ceh-31, mstr-1, K09A11.1, hcp-1, rabs-5, cec-5, pag-3, lim-6, sma-9, D1046.2, fax-1, nhr-42, tbx-2, nhr-28, mef-2, nhr-216, ceh-24, tsct-1, nhr-76, hrpc-1,
W03F9.2, unc-120, arx-2, unc-17, mml-1, dmd-4, lsy-2, sir-2.2, tlp-1, ZK546.5, nhr-77, aly-2, snfc-5, saeg-2, his-24, dve-1, dpl-1, skn-1, ceh-2, cdc-5L, ham-1, nhr-275, egl-27, peb-1, jun-1,
ztf-1, nhr-10, aha-1, C34F6.9, sec-61.G, gei-3, hizr-1, attf-4, F16B12.6, blmp-1, sea-2, nhr-245, sea-1, F37B4.10, nhr-62

Genes expressed here: WBPaper00041419 | partial, WBPaper00006525 (5):
isw-1, ceh-16, nhr-30, npp-11, hmg-11

Genes expressed here: WBPaper00003889 (4):
- flp-3 (TPLGTMRF-amide)
- flp-5 (GAKFIRF-amide)
- flp-6 (QQDSEVEREMM)
- flp-8 (FMRF-Like Peptide)

Genes expressed here: WBPaper00042262 (8):
dmd-6 egl-44 fkh-9 daf-19 nurf-1 sox-2 unc-62 pqn-21

Genes expressed here: WBPaper00053617 (7):
apr-1, cam-1, dsh-1, dsh-2, klp-4, mig-5, mom-5

Genes expressed here: WBPaper00056905 (6):
clp-2 lgg-1 epg-4 atg-18 epg-5 epg-9

Genes expressed here: partial, WBPaper00006525 (334):
flp-18, gpx-5, cup-5, B0511.6, znf-593, sdhb-1, gale-1, folt-1, mig-23, C09E7.8, stdh-1, abt-4, sax-3, ldp-1, repo-1, srt-65, exos-1, abt-5, unc-37, bath-47, tli-1, sre-56, mks-6, sftb-2, hlh-30,
swan-2, arl-13, dlat-1, cbp-1, ncl-1, dnj-10, dohh-1, grl-2, M106.3, srb-12, egl-3, gck-4, dnj-11, gpa-7, F23F1.5, erd-2.1, grl-4, clic-1, abts-1, cct-7, C50D2.2, sra-23, pgp-6, mboa-1, bltp-3B,
acl-5, pad-1, nmy-1, mtss-1, ppm-1.G, klp-6, csn-2, T04C9.1, egl-19, arx-4, crn-2, top-3B, act-3, gdh-1, pgp-12, nduf-9, sra-13, sdha-1, tlk-1, larp-1, mvk-1, ags-3, acdh-11, snr-1, rpb-2,
toe-4, Y32H12A.8, C04B4.2, zig-8, cit-1.2, shc-1, sta-1, his-64, nlp-32, mec-5, R144.11, srg-9, hum-5, ric-4, mkk-4, dhs-23, Y102A11A.2, pcyt-1, orai-1, mdt-15, rnr-1, pifk-1B, rrf-3, wht-2, C01G10.7,
cex-2, epn-1, let-2, chil-10, gtf-2H4, plrg-1, Y116A8C.3, copa-1, enol-1, nstp-4, rgs-1, F13E6.1, F54D8.6, isp-1, kel-3, cdgs-1, sra-6, ogdh-1, lin-42, acl-14, swsn-4, clec-159, ZC328.3, dnj-7, che-11,
rpl-11.2, nhr-20, Y50D7A.8, gpa-8, slc-36.1, eyg-1, pxmp-4, unc-54, rsp-8, rol-3, grl-17, K11C4.2, srb-7, D2007.2, copb-1, snx-1, amph-1, sra-7, Y105E8A.1, alh-6, mask-1, set-1, grl-27, apm-1, ceh-48,
Y54F10AL.1, blos-2, F40F8.1, ptb-1, pcca-1, krr-1, prmt-1, enpl-1, pptr-1, tsn-1, idhb-1, rpt-5, dgk-4, srh-11, sahd-1, sre-16, clh-6, srsx-30, dyf-18, unc-2, F26H9.5, sre-23, mfsd-10, gcc-1, alg-1,
gpi-1, dhc-1, sma-2, Y48C3A.1, dog-1, jac-1, sra-2, srg-7, cls-1, eif-1, cdk-12, C29G2.2, gldc-1, vha-8, kin-19, kbrl-1, F34H10.4, ZK512.2, nhr-148, let-502, tag-123, rpl-10L, rom-1, pgm-1, B0285.3,
T09F3.2, got-1.2, clh-5, ivd-1, K10B3.1, rpt-2, Y47G6A.7, cul-3, nhr-112, F47B7.2, cct-2, tsg-101, Y59C2A.2, tre-3, pptr-2, tiar-1, C01F1.6, smc-4, rpn-3, dpf-2, ssb-1, acs-13, tbb-2, unc-73, vha-13,
pbrm-1, fmo-1, hmit-1.3, ins-17, nspd-9, unc-101, cct-4, F52D10.2, rab-6.2, clec-5, viln-1, ets-4, Y110A7A.9, sre-47, F53E10.1, let-756, dnj-28, chpf-1, ttc-4, mcm-3AP, dgk-3, amt-3, lonp-1, vps-37, peli-1,
eif-1.A, atp-2, fce-1, vha-16, Y61A9LA.10, E02D9.1, sra-38, hmp-1, F26A1.8, vps-45, Y41D4A.4, rfl-1, hpo-27, syx-6, ubc-1, ggtb-1, gpd-2, mig-38, mfb-1, Y62E10A.13, aman-2, srab-12, F09E10.6, rhr-1, spt-5,
ephx-1, nath-10, F26F4.6, eif-3.E, lrp-1, srb-6, unc-57, tre-5, mcm-7, acs-20, hot-4, lgc-38, him-17, nsy-1, gss-1, ccm-3, C30F12.2, frm-4, ari-1.1, idha-1, sft-4, slc-25A42, sre-53, ckb-2, ahcy-1,
syf-1, col-89, kin-18, egli-1, pde-1, grd-12, rbm-28, bbs-8, sre-28, H27A22.1, tir-1, R144.10, nas-31, abch-1, atx-3, ndk-1, pxd-1, T22D1.3, nhx-8, slc-5A12, bli-4, ost-1, bbs-5, prdx-2, let-754,
abcf-2, pdhb-1, cul-5, dhs-9, ZK792.4, T01G1.2, ser-1, eif-3.L, ceh-33

Genes expressed here: partial, WBPaper00006525 | uncertain, WBPaper00038444 (4):
yop-1, T22C1.6, lgc-34, hip-1

Genes expressed here: partial, WBPaper00031184 (6):
gst-2, gst-24, gst-30, gst-37, gst-7, gsto-2

Genes expressed here: partial, WBPaper00053510 (5):
srh-218, str-233, str-247, str-250, str-52
